GO term: polyol metabolic process
Species: Rattus norvegicus
Database: Gene Ontology annotations
Description: The chemical reactions and pathways involving a polyol, any alcohol containing three or more hydroxyl groups attached to saturated carbon atoms.
Identifier: GO:0019751
Synonyms: polyhydric alcohol metabolic process; polyol metabolism
Parent terms: is a alcohol metabolic process
Child terms with annotated genes: inositol metabolic process (8); hexitol metabolic process (3); glycerol metabolic process (20); phytosphingosine metabolic process (1); pentitol metabolic process (2); diol metabolic process (28); inositol phosphate metabolic process (30); polyol biosynthetic process (46); polyol catabolic process (14)
Aspect: biological process
Evidence codes: IDA direct assay

Genes annotated directly (2):
- Akr1b10 (aldo-keto reductase family 1 member B10): involved in, IDA PMID:20709016
- Akr1b15 (aldo-keto reductase family 1 member B15): involved in, IDA PMID:20709016

Further genes annotated to more specific terms (92):
Abca2, Abcc1, Acer1, Acer2, Acer3, Akr1b1, Angptl3, Asah1, Asah2, Coq2, Coq3, Cyp24a1, Cyp27a1, Cyp27b1, Cyp2r1, Cyp3a2, Degs2, Dhfr, Dysf, Ephx1, Fabp1, Fkrp, Galk1, Galr2, Gba1,
Gch1, Gdpd2, Gdpd3, Gdpd4, Gdpd5, Gk, Gk2, Got1, Gpd2, Grk3, Gykl1, Htr2b, Impa1, Impa2, Inpp5a, Inppl1, Ip6k1, Ip6k2, Ip6k3, Ipmk, Ippk, Isyna1, Itpk1, Itpka, Itpkb,
Itpkc, Lep, LOC134484128, Mecp2, Miox, Myof, Naaa, Ntsr1, Nudt11, Nudt3, Nudt4, Pcbd1, Pck1, Pgp, Plcb1, Plcb3, Plcg1, Plcg2, Plek, Plpp1, Plpp2, Plpp3, Ppip5k1, Ptafr, Pten,
Pts, Qdpr, Scp2, Sgpp1, Sgpp2, Slc5a3, Sord, Sphk1, Sphk2, Spr, Sptlc1, Sptlc2, Sptlc3, Sptssa, Synj1, Synj2, Tkfc
